GO term: DNA replication preinitiation complex assembly
Species: Schizosaccharomyces pombe
Database: Gene Ontology annotations
Description: The aggregation, arrangement and bonding together of a set of components to form the DNA replication preinitiation complex, a protein-DNA complex that is assembled at DNA replication origins as part of initiation of DNA replication. The complex consists of proteins that initiate the DNA binding, melt the helix and enable helicase activity.
Identifier: GO:0071163
Synonyms: DNA replication preinitiation complex formation; pre-IC complex assembly
Parent terms: is a cell cycle process; is a protein-DNA complex assembly; part of nuclear DNA replication
Child terms with annotated genes: mitotic DNA replication preinitiation complex assembly (2)
Aspect: biological process
Evidence codes: IEA electronic annotation

Genes annotated directly (2):
- cdt1 (DNA replication licensing factor Cdt1): involved in, IEA
- drc1 (DNA replication preinitiation complex assembly protein): involved in, IEA

Further genes annotated to more specific terms (1):
- cdc45 (DNA replication pre-initiation complex subunit Cdc45)
